Gene list: abnormal caudal vertebrae morphology
Species: Mus musculus (genes given as human orthologs)
Database: Harmonizome dataset MPO Gene-Phenotype Associations
Description: any structural anomaly of the bony segments of the coccyx or tail (Mammalian Phenotype Ontology, MP_0002759)
Link: http://www.informatics.jax.org/searches/Phat.cgi?id=MP:0002759
Set type: phenotype
Association: gene-phenotype associations from phenotyping studies of knockout mice
Measurement: association by various assays depending on phenotype

Genes (62):
ACAN ACP5 ANKRD13A AXIN1 CCN3 COA5 COL1A2 CPAP CRKL DACT1 DLL3 DMRT2 DUSP4 EPHA2 FGF3 FGFR1 FGFR2 FGFR3 GDF11 GLG1 HOXB13 HOXC10 HOXC13 HOXD9 JAG2
KIAA1217 LFNG LRP6 MAP3K4 MTA1 MYSM1 NDC1 NKX3-2 NOTO NPR3 NRARP PAX1 PCSK5 PHEX PKDCC PLAGL1 PORCN PPP5C ROR2 RPL24 RPL38 RPS7 SFN SFRP2 SH3GL2
SLX4 SOX11 SP8 SYTL1 TACC3 TBXT TWSG1 WNT3A WNT5A XPNPEP1 ZBTB16 ZIC3
